Gene set: haca cm raw vs haca
Species: Homo sapiens
Database: Enrichr library Enrichr Users Contributed Lists 2020
Set type: gene lists contributed by users
Resource: https://maayanlab.cloud/Enrichr

Genes (365):
PSG3, GSTP1, PREP, DDX5, GJA1, ANO10, TCP1, PIGU, ILK, ALDH18A1, CDK1, PPIA, CEACAM6, CCT4, ARPC4, FH, GPI, ASS1, SFN, TAMM41, RPS24, RPS10, SLC30A7, NUCLEOLIN, CYTH4,
NPEPPS, FSCN1, RPS17, VIM, LMAN1, MMS19, IPO7, RASA4B, SNX4, TUBB6, TPT1P8, COPG1, HSP90AA1, IPO9, NDC1, FASN, MTPN, TRABD, PTGR1, CAPG, PRIM1, GBE1, TIMM23, RAB12, ACAD8,
EIF2B2, ATP6V1C1, UBXN8, PPP1CA, RARS2, CCT5, PPP1R13L, MAPK3, FABP5P3, CAV2, SAR1A, TUBG2, OAT, GSTA5, MEMO1, COMMD9, UBE3C, QDPR, UGT1A6, PMM2, PSME4, DRG2, ACOT9, APRT, EEF1D,
PSG1, VPS4B, PDLIM1, HNRNPH2, IPO11, RBX1, PYGB, SOD2, RPL21, CEPT1, TRAM1, TXNDC5, STOM, PMPCB, EREG, CPNE3, CDC42SE2, NT5DC2, YWHAG, ARF4, BLVRA, TMEM147, MIF, ATP6AP2, RPS6,
GSTM2, MSTO1, COG7, UBE2NL, PXN, GOT2, ARF1, ELOVL1, PKM, XPO4, HTT, MCTS1, ATP6V0C, S100A11, RCC2, RAB11A, G6PC3, CCT2, FHL1, SLC35F6, TUBA4A, GLMN, RPL23, FLOT1, AGPAT2,
RRM2, CRTAP, UPP1, DHRS7B, EIF3M, YWHAE, UQCC2, PSMA5, SNAP47, PSG8, TIMM17B, ANXA8L1, VPS28, TPM4, NUTF2, FABP5, RPS15A, CEACAM1, YIF1B, CDIPT, KPNA3, RAC1, RCE1, RPL23A, NQO1,
ACTR2, EIF3E, CRIP2, PSG6, TPM3, NAMPT, MAD2L1, ZDHHC13, ARF5, ESD, GLRX3, SERPINB6, U2AF2, MPV17, EXOC4, DYM, TMEM128, STRAP, RASA4, GPAA1, ST3GAL2, RPS5, PHB2, ABCE1, SQSTM1,
SGPP1, ACTR3, LGALS7B, MYL6, PRDX6, EIF3K, AHNAK, NCLN, RPL14, TPCN2, IQGAP1, RAC2, ALG2, UQCRFS1, LGALS7, PPP2CA, ARL15, ANXA11, MTAP, SLC39A7, EIF3L, ME2, ADH5, ERLIN2, HEATR5A,
TUBB3, ENO1, VANGL1, VMA22, MFSD1, UBE2I, PSG9, IVD, VPS37B, PGD, FARSA, JTB, UROD, HYOU1, EIF1, RRM1, EIF2B1, CEACAM5, RETSAT, ORMDL3, S100A13, ARL1, DPY19L1, LASP1, DYNC1H1,
DDX3X, AHNAK2, ALG3, TMEM14B, LPGAT1, ATP6V1G1, EIF3F, ABCB10, FECH, VCP, ATP6V1E1, EIF6, PSG7, GSTA3, ACOT7, TTC39B, HEATR5B, LTN1, ADH7, ISOC1, ATP9B, HSP90AA4P, GSTA2, UBE2N, RPL12,
HIGD1A, MSRA, NDUFB4, PPA1, IPO8, OSTF1, EXOC8, NUDCD2, NDUFA12, HNRNPA2B1, MYL12B, MOB1B, RWDD4, CAPN1, HMGA2, MTOR, MYH9, CHCHD3, SLC25A21, ABHD17C, VMA12, TIMM23B, DYNLL2, ELMO2, CYFIP1,
MFF, ASNS, GSTA1, PGAM5, EHD1, SPRED1, TPT1, SRM, ERH, LBR, FDPS, TRNT1, SOAT1, NUP188, YWHAZ, NAA25, XPNPEP1, THADA, ATP10D, SERPINB10, NAP1L1, RPA2, CNIH4, ANXA8, ELOVL5,
ABCC4, UBR1, AHCY, FLNB, TMEM168, MYL12A, SKP1, PSG4, RPA3, ARPC3, GALE, CEACAM7, ABHD17B, MAPRE1, PADI3, CAD, DPY19L3, UBE2M, EIF4A1, IPO4, MCUR1, EI24, UBAC2, PORCN, MON2,
CAP1, PDLIM5, TMEM14C, HMGCS1, TSC22D1, MAPK1, CLTC, KPNA4, NINJ1, FARSB, MCM2, CCT6A, RPS3, DPM1, CCT7, DYNC1I2, TMEM14EP, UBE2G2, ACTN1, LMNA, MOB2, REEP4, PSMD11, TPM1, DYNLT1,
CPNE1, NAGLU, GDI2, PDLIM7, PDK3, ACAT2, HACD3, TMEM14DP, TTLL12, TK1, UQCRFS1P1, CCT3, YWHAH, RPS6KA3, ACTR1A
